Set: KY821
Species: Homo sapiens
Database: Harmonizome dataset COSMIC Cell Line Gene CNV Profiles
Set type: cell line
Association: gene-cell line associations by copy number variation of gene across cell lines
Measurement: copy number variation by microarray

High copy number (6):
- TRIB1 (tribbles pseudokinase 1)
- CCDC26 (CCDC26 long non-coding RNA)
- LINC00861 (long independently transcribed non-coding RNA 861)
- LRATD2 (LRAT domain containing 2)
- PCAT1 (prostate cancer associated transcript 1)
- POU5F1B (POU class 5 homeobox 1B)
